Organism: Homo sapiens
Source: ChEA3 tissue library, hematopoietic
Content: genes co-expressed with the factor in samples of this tissue

Co-expressed genes (300):
MORF4L1P5, XKRYP3, RP11-1148O4.1, AC011816.1, RP11-216P16.6, OR52X1P, PLXNB3, ABITRAM, RP11-534P19.1, CTD-2085J24.5, RPL35P9, RPL39P18, PIP4P1, BDP1P, MEI4, RPL17P2, RP5-874C20.7, B3GALT4, RP11-113C12.4, DUSP6, ZBTB2, HOMER1, PLEKHM3, SUZ12, DICER1,
SLC25A40, RPS10P27, ZNF415, CTB-60B18.17, OR13A1, UBE2V1P2, MLECP1, RP11-151H2.1, TNFSF12-TNFSF13, IFT20, SULT1C3, AMBN, QRSL1P2, OSTCP1, STYXL1, RPS15AP40, RP11-395C3.1, RP11-348H3.2, SPIDR, AC098614.1, MYBPC2, TAX1BP3, CAND2, TAS2R64P, CALU,
TPT1P1, ZMYM1, CCND3P1, CRY1, VEZF1, AF146191.6, EIF2S3, MKKS, AC009237.11, NDUFAF4, RP11-851M3.1, BNIP3P41, SMIM29, ETF1P3, MLLT10P2, GJA9, PARP12, ATP5PBP4, PEX10, RP11-9E13.4, HYLS1, CUX2, EIF4BP3, RINL, ETV6,
RP11-130L8.3, RPL23P11, FBXL4, RP11-278J20.2, UPF3AP2, CCDC137, RP11-459A10.1, ZBTB38, TIMM23B, DSC1, STX7, C2orf68, HSFY1, TCF12, MRPL17, SDHAP3, RPL35AP21, RP5-1106E3.1, CTXND1, BTN3A1, RPL5P20, CFAP96, ACTG1P15, CCDC42, ZMYND8,
YWHAEP1, RAB8B, RCL1, FHIP2A, LL0XNC01-240C2.1, UPF3A, ATP5MC2P1, RP11-32B5.1, DAB2, MLLT10P1, SCRN2, MKS1, CTD-2377D24.2, HNRNPA3P3, NF1P8, RP11-832N8.1, STX10, RP11-730G20.2, RPS3AP43, CTD-2073O6.1, TCF4, RP11-673D15.9, CHODL, GPR180, RP11-4K3__A.3,
WAPL, YWHAQP6, RP11-864G5.1, UGCG, TPM3P9, TSR2, AKAP12, SYNPO2L, DLEU1, PBRM1, ULK4P3, TRIM59, MTERF3, TMC1, RP11-287D1.3, C1orf162, ARID4A, ASB11, RP11-864I4.1, FBLN7, GDI1, RPS4XP2, TMEM25, RPS12P2, IFTAP,
AC025750.5, FAM110C, CBLB, ERMARD, ENAM, RPL10P1, AC068491.3, CDC40, RPL12P13, FTH1P7, EIF4BP7, SMG1P3, DTX3, NDUFAF2, ACTG1P17, RPS12P21, SOS2, CTD-2124B8.2, ZEB2, USP17L6P, FSTL3, NFU1, CRCP, SMIM22, RP11-190C22.1,
RWDD3, RPL7P33, RP11-407P15.2, AQP7P5, AQP7P2, RP11-420B22.2, STARD3NL, RAB6D, KRT17P7, XKR7, HNRNPCP4, AP000281.1, AL137860.1, HNRNPCP2, AQP7P1, RP11-927P21.5, DCDC2, HAT1, SPATA32, AK1, TNFSF12, RP11-493E3.1, OLFM5P, NDUFB5P1, AC066615.1,
H2BW2, PI4K2B, AC109829.2, ARID5A, NEMF, AC090602.2, PHB1P15, MTCP1, PPP1R35, TASOR, PMAIP1, RPL17P44, PFKFB2, POLG, DUSP10, ARSD, RPL7AP34, NARS1, RPL36AP21, CCDC85C, CHRD, AC012065.5, RP11-390K5.1, CNOT6LP1, TMPRSS12,
RPS3AP33, FHAD1, BIVM, RP11-824M15.3, NLGN4Y, RP11-295P9.2, GRAMD2A, PMF1, AC020550.7, RP13-198D9.4, NACA2, RP4-781L3.1, EFHC2, SLC28A2, PAFAH1B3, CCDC40, RPL7P6, AC009060.2, RPL7P44, RP11-778D9.4, RP1-199J3.5, NME8, RPL36AP43, IPO5P1, KRT42P,
UBQLN1, RPL17P40, ZFAND6, AS3MT, STX18, FAM169A, RPL34P27, MICU2, RPL5P22, GPHRA, TJP2, HHEX, TMEM50A, CYP2J2, SMIM7, RP11-307L3.2, CIRSR, HIGD1AP14, CCDC28A, PROB1, KATNBL1, PHF7, PARD6B, SLC6A9, SELENOT,
COQ8B, MOCOS, RP11-85G20.2, MRPL54, CTD-2302E22.1, CDC26, RP11-100N21.1, CAMTA1, KIF2A, RPL7AP30, PPIG, CASTOR3P, VPS13A, AC010468.1, TBC1D31, RPL7P47, SEPTIN7P1, PPP1R15B, RPS10P5, AP000705.8, RPE, NPFFR1, OR2T4, UBE2SP1, PMF1-BGLAP

Transcription factor: IKZF5 (IKAROS family zinc finger 5)
